# regulation of oskar mRNA translation (GO:0046011)

Organism: Drosophila melanogaster
Source: FlyEnrichr library GO Biological Process GeneRIF
Set type: genes linked to the term through PubMed papers that mention both

Genes (12):
pAbp heph osk bru1 cup eIF4EHP bcd Imp mira stau bel bsf
